Organism: Homo sapiens
Source: Enrichr library BioPlex 2017
Set type: proteins that physically interact with the named protein or belong to its complex
Resource: http://bioplex.hms.harvard.edu/

Genes (20):
VANGL1, OBSL1, PPIE, SYF2, NXN, XAB2, NXF2, CSNK2A1, CCDC12, PCBP3, WDR83, CRNKL1, FOXK1, SNW1, AQR, FOXK2, CDC5L, VANGL2, DVL2, ISY1

Gene set: DVL3
